# malate metabolic process

Organism: Candida parapsilosis CDC317
Source: Gene Ontology annotations
Aspect: biological process
Evidence codes: IEA electronic annotation

The chemical reactions and pathways involving malate, the anion of hydroxybutanedioic acid, a chiral hydroxydicarboxylic acid. The (+) enantiomer is an important intermediate in metabolism as a component of both the TCA cycle and the glyoxylate cycle.

Genes annotated directly: acts upstream of or within, IEA (4):
- LEU4 (2-isopropylmalate synthase)
- MAE1 (malate dehydrogenase (oxaloacetate-decarboxylating))
- MDH1 (malate dehydrogenase)
- MDH1-1 (malate dehydrogenase)

Identifier: GO:0006108
Synonyms: malate metabolism
Parent terms: is a dicarboxylic acid metabolic process
